GO term: uridylyltransferase activity
Species: Xenopus laevis
Database: Gene Ontology annotations
Description: Catalysis of the transfer of an uridylyl group to an acceptor.
Identifier: GO:0070569
Synonyms: uridyl transferase activity; uridyltransferase activity
Parent terms: is a nucleotidyltransferase activity
Child terms with annotated genes: UDP-N-acetylglucosamine diphosphorylase activity (2); UDP-glucose:hexose-1-phosphate uridylyltransferase activity (1); RNA uridylyltransferase activity (1); UTP-monosaccharide-1-phosphate uridylyltransferase activity (2); UDP-N-acetylgalactosamine diphosphorylase activity (2)
Aspect: molecular function
Evidence codes: IEA electronic annotation

Genes annotated directly: enables, IEA (6):
uap1.S, uap1.L, uap1l1.L, tut7.L, ugp2.S, ugp2.L

Further genes annotated to more specific terms (1):
galt.S
